Cell type: Cultured parietal epithelial cell (PEC), Kidney
Species: Mus musculus
Database: CellMarker 2.0
Papers: Role of Ca 2+ transients at the node of the mouse embryo in breaking of left-right symmetry. Science advances 2020 (PMID 32743070)
Tissue: Kidney
Condition: normal

Marker genes (2):
- Akap12 (A kinase anchor protein 12): reported as SSeCKS; experiment (PMID 32743070)
- cyclin D1: experiment (PMID 32743070)
